Transcription factor: DNTTIP1 (deoxynucleotidyltransferase terminal interacting protein 1)
Species: Homo sapiens
Database: ChEA3 tissue library, lung
Content: genes co-expressed with the factor in samples of this tissue

Co-expressed genes (300):
CLIC1, TMEM208, PRELID1, NELFE, BAD, TOMM34, CCDC124, NDUFB3, CYC1, ZNRD2, DBNDD2, PSMA7, DGUOK, STX10, AURKAIP1, METTL26, MRPL38, SDHB, PSMB2, SF3B6, BABAM1, C11orf98, NUBP1, PSMB3, NHP2,
MRPS15, PUF60, PSMA5, WDR18, POLE4, LAMTOR2, ROMO1, NDUFA12, IDH3G, MRPL37, GPX4, EXOSC4, DPY30, COPE, LAMTOR5, NUDT1, LSM2, SLC25A39, EIF4EBP1, TMEM11, BANF1, NDUFV2, TMED1, POP7, EIF6,
MRPL39, NAA10, RPS19BP1, MRPS34, LAGE3, COMMD5, PFDN1, FARSA, ZNF593, SLC25A5, NAA20, DNPH1, TOMM6, BRMS1, SNRPC, MTX1, GRPEL1, PIH1D1, MRPL28, COX8A, MRPL17, FAM174C, SNRPD2, NDUFA8, DPM2,
MVB12A, MRPL2, TXNDC9, GFUS, MTX2, NCBP2AS2, GLRX2, UQCC4, TAF9, CIAO2B, SHARPIN, MRGBP, ADRM1, DUSP23, EMC6, LSM4, RTF2, METTL5, MED10, MRPL11, MRPL21, IDH3B, HAX1, LSM10, NOP10,
SCAND1, CCDC167, SURF2, YDJC, MIF, CSNK2B, EXOSC5, SNRNP25, RTL8A, VPS25, LDHA, DCPS, ZNHIT2, TFPT, BOLA1, COX5B, STOML2, MCTS1, H2AZ1, MTHFS, PSMA3, CHCHD6, RPP21, NAXE, SELENOH,
NXT1, PSMD13, DCUN1D5, EEF1E1, TSG101, NDUFAB1, NMRAL1, HDHD5, NDUFB11, SSNA1, UTP18, TOMM5, UQCC2, UQCRC1, NOL7, HINT2, RPL26L1, NDUFB4, PSMD12, PDRG1, NDUFB10, MRPL15, STRA13, JPT1, PDZD11,
COA4, COX6A1, MAD2L2, PET117, NEDD8, ATP5ME, RNF113A, FDX2, CKS1B, SLIRP, MDH2, MRPS24, RCE1, MRPL51, PSME2, MRPL1, GPS1, BID, CDK7, DUSP12, BYSL, NDUFB9, GEMIN7, PLGRKT, SNW1,
DNPEP, RHEB, NOSIP, DCTPP1, ZFAND2A, TUSC2, ATRAID, FAM162A, C14orf119, MRPL18, TIMM9, BCL2L12, ANAPC10, EIF3I, TTC1, SNRPB, ZNF706, GSS, MRPS7, NAPRT, BUD31, MRPL44, PAM16, CDK5, NDUFS3,
PSMG1, YIF1A, TRIM47, NDUFB7, ANAPC11, RUVBL2, NDUFA11, SIVA1, MAD2L1BP, MRPL40, GTF3A, PPP4C, MYDGF, PPIA, RPA3, NDUFB8, BOLA3, C8orf33, MRPL27, CHMP2A, EMC9, CIB1, PSMB1, MRPL54, TXNDC12,
NIFK, MRPL45, TMEM126A, AK6, GON7, PSMB6, STYXL1, NDUFA13, HSPE1, XAGE1A, NT5C, PSMD14, ABHD11, SLC25A11, NOC4L, DRG1, KCTD5, OTUB1, SLX9, MRPL52, DGCR6L, ATP5F1D, ATG3, DDX49, DHPS,
OXLD1, MRPL58, PPP1CA, ALDOA, TRPT1, GADD45GIP1, NDUFS8, MRPS2, MRPL34, CIAO2A, RFC2, NGDN, ACOT2, NTMT1, POLD2, SFT2D1, IFRD2, GALE, PPIH, LCMT1, SDHAF3, UQCRQ, SLC35F2, NME1, NDUFA1,
CLPP, FARSB, MRPL55, SLC39A4, C1orf35, UBL7, THOC6, OCIAD2, MRPS26, WDR54, POLR1H, NR2C2AP, GPN3, C1GALT1C1, PDE6D, DDX39A, BCCIP, MRPL22, BCAP31, RAE1, MRPL53, FAU, ERAL1, ISCA2, COASY
